Positive rheumatoid factor polyarthritis
Homo sapiens, Enrichr library Rare Diseases GeneRIF ARCHS4 Predictions

Set type: genes associated with a disease
Resource: https://www.ncbi.nlm.nih.gov/gene/about-generif

Genes (200):
PPP1R18, AOAH, TNFRSF1B, CSK, GPR132, PIK3CD, GPR84, ADORA2A, VSIR, TRAF1, TICAM1, CTSS, NCF1B, GPSM3, CD86, HELZ2, LILRB1, SBNO2, VAV1, OGFR, C3AR1, GNAI2, PLCB2, RIN3, TGFB1,
CASP4, LGALS9, MYD88, RELB, TYMP, LILRB4, GRAMD1A, PPM1M, RHOG, BCL3, PARP12, RNF19B, CYBA, SELPLG, LRRC25, PLAUR, SLAMF7, NINJ1, ADAM8, ARHGAP30, ARAP1, SIGLEC9, HLA-A, IRF1, NFKB2,
NOD2, HLA-E, PTPN6, MOB3C, TOM1, STXBP2, SOCS3, RPS6KA1, ICAM1, SUSD6, EFHD2, PLEKHO2, TNFAIP2, HLA-B, FCER1G, CYTH1, SIGLEC1, AP5B1, STX11, ARHGAP27, APOBR, HK3, CCR5, TNIP1, ZC3H12A,
CDC42SE1, CD53, ADCY7, IRF7, OAS2, IL17RA, SH3BP1, GBP2, UNC93B1, SIRPA, EMILIN2, SLC43A2, PILRA, FGR, SMAP2, DOCK2, ADGRE5, CD274, VASP, TNFAIP8, CEBPB, APBB1IP, FCGRT, LILRB2, CCR1,
IL6R, CD40, ARHGAP25, AKNA, NCF4, TLR8, NCF1C, SPI1, CTSZ, CYTH4, NCF1, PIK3R5, STAT6, SECTM1, MSC, MOB3A, IRF9, TFEB, NFKB1, NFAM1, NLRC5, MMP19, ADGRE2, LYN, PIM3,
ISG20, LITAF, MPEG1, LCP1, ARID5A, FERMT3, RAC2, NFKBIE, IFI30, LILRB3, PTAFR, ARHGAP45, PLEKHO1, CD48, GRN, HCK, SQOR, MGAT1, THEMIS2, LAPTM5, MYO1F, WIPF1, CD68, MAN2B1, STAT5A,
IRF5, PSTPIP1, GMIP, DHX58, FMNL1, PIK3AP1, HCLS1, AMPD3, PARP10, MYO1G, TCIRG1, IFNGR2, TLR2, CCRL2, WAS, PRKCD, CSF2RB, HLA-DRB1, MX2, LCP2, C5AR1, ALOX5, TRIM25, JAK3, MYO9B,
LILRA6, TAP1, LSP1, TYROBP, TNFRSF14, ELF4, RUNX3, RASSF5, CORO1A, ARRB2, NCKAP1L, TBXAS1, SLAMF1, NCF2, ADA2, SLC15A3, NPL, IFI35, ARHGAP4, ITGAX, PARVG, IL10RA, EHD1, CD4, OSCAR
